Adult neuronal stem cell, Brain
Mus musculus, CellMarker 2.0

Papers: Troy/Tnfrsf19 marks epidermal cells that govern interfollicular epidermal renewal and cornification. Stem cell reports 2021 (PMID 34358453)
Tissue: Brain
Condition: normal

Marker genes (1):
- Tnfrsf19 (tumor necrosis factor receptor superfamily, member 19): reported as Troy; experiment (PMID 34358453)
